congenital myasthenic syndrome 12
Mus musculus, Alliance of Genome Resources disease annotations

A congenital myasthenic syndrome characterized by autosomal recessive inheritance of onset of proximal muscle weakness in the first decade that generally responds well to acetylcholinesterase inhibitor treatment that has material basis in homozygous or compound heterozygous mutation in the GFPT1 gene on chromosome 2p13.

Identifier: DOID:0110660
Synonyms: CMS12; CMSTA1; congenital myasthenia 12 with tubular aggregates; Myasthenic Syndrome, Congenital, with Tubular Aggregates 1
Parent terms: is a autosomal recessive disease; is a congenital myasthenic syndrome
Evidence codes: IEA electronic annotation; TAS traceable author statement

Associated genes (1):
- Gfpt1 (glutamine fructose-6-phosphate transaminase 1): implicated, TAS (Gfpt1<tm1c(EUCOMM)Wtsi>) PMID:29905857 | implicated via orthology, IEA based on GFPT1 (Hsa)
